Gene set: glutathione transferase activity (GO:0004364)
Species: Danio rerio
Database: FishEnrichr library GO Molecular Function 2018
Set type: genes annotated to a Gene Ontology molecular function

Genes (22):
mgst2, mgst1.1, gstt1a, gsto2, gstz1, gstt2, gstp1.1, mgst3a, gstr, gstk2, gsta, ltc4s, gstm.1, gstk1, ptges, si:dkey-40m6, gstp1.2, eef1g, alox5ap, gstk4, gstt1b, mgst3b
